Organism: Homo sapiens
Source: HGNC gene groups

Members (95):
AIRE ASH1L ASH2L BAZ1A BAZ1B BAZ2A BAZ2B BPTF BRD1 BRPF1 BRPF3 CHD3 CHD4 CHD5 CXXC1 DIDO1 DPF1 DPF2 DPF3 FANCL FBXL19 G2E3 ING1 ING2 ING3
ING4 ING5 INTS12 JADE1 JADE2 JADE3 KAT6A KAT6B KDM2A KDM2B KDM4A KDM4B KDM4C KDM5A KDM5B KDM5C KDM5D KDM7A KMT2A KMT2B KMT2C KMT2D KMT2E MLLT10 MLLT6
MTF2 NFX1 NSD1 NSD2 NSD3 PHF1 PHF10 PHF11 PHF12 PHF13 PHF14 PHF19 PHF2 PHF20 PHF20L1 PHF21A PHF21B PHF23 PHF24 PHF3 PHF5A PHF6 PHF7 PHF8 PHRF1
PYGO1 PYGO2 RAI1 RSF1 SHPRH SP100 SP110 SP140 SP140L TAF3 TCF19 TCF20 TRIM24 TRIM28 TRIM33 TRIM66 UHRF1 UHRF2 ZMYND11 ZMYND8

Gene group: PHD finger proteins (PHF)
The PHD finger was discovered in 1993 as a Cys 4 -His-Cys 3 motif in the plant homeodomain (hence PHD) proteins HAT3.1 in Arabidopsis thaliana and maize ZmHox1a. The PHD finger motif resembles the metal binding RING domain (Cys 3 -His-Cys 4 ) and FYVE domain. It occurs as a single finger, but often in clusters of two or three, and it also occurs together with other domains, such as the chromodomain and the bromodomain.
Identifier: HGNC group 88
Parent terms: subgroup of Zinc fingers
